Organism: Macaca mulatta
Source: Gene Ontology annotations
Aspect: biological process
Evidence codes: IEA electronic annotation

Genes annotated directly (1):
- SEMA3C (semaphorin 3C): involved in, IEA

GO term: cardiac endothelial to mesenchymal transition
A transition where a cardiac endothelial cell loses apical/basolateral polarity, severs intercellular adhesive junctions, degrades basement membrane components and becomes a migratory mesenchymal cell. Endocardial cells (specialized endothelial cells that line the heart) undergo EndMT, and give rise to mesenchymal cells necessary for proper heart development. EndMT, specifically generates valve progenitor cells that give rise to the mitral and tricuspid valves. EndMT also contributes to endocardial cushion formation, as well as to generation of cardiac fibroblasts and smooth muscle cells, but not cardiac myocytes.
Identifier: GO:0140074
Synonyms: EndMT; EndoMT
Parent terms: is a mesenchymal cell differentiation
